Organism: Homo sapiens
Source: Harmonizome dataset Guide to Pharmacology Protein Ligands of Receptors
Set type: ligand (protein)
Association: receptor-ligand (protein) associations by expert curation
Measurement: association by literature curation

Genes (1):
NGFR

Gene list: BDNF
brain-derived neurotrophic factor. The protein encoded by this gene is a member of the nerve growth factor family. It is induced by cortical neurons, and is necessary for survival of striatal neurons in the brain. Expression of this gene is reduced in both Alzheimer's and Huntington disease patients. This gene may play a role in the regulation of stress response and in the biology of mood disorders. Multiple transcript variants encoding distinct isoforms have been described for this gene. [provided by RefSeq, Jan 2009] (NCBI Entrez Gene Database, 627)
Link: http://www.guidetopharmacology.org/GRAC/LigandDisplayForward?ligandId=627
